Organism: Mus musculus
Source: Rat Genome Database disease ontology annotations
Evidence codes: IAGP association of genotype and phenotype; IMP mutant phenotype; ISO sequence orthology

Genes annotated directly (3):
- Myh9 (myosin, heavy polypeptide 9, non-muscle): IAGP from MouseDO; IMP PMID:23976996; ISO from OMIM; 6 more
- Nf1 (neurofibromin 1): ISO from ClinVar PMID:25074460
- Tubb1 (tubulin, beta 1 class VI): ISO from ClinVar PMID:25741868

Disease: MYH-9 related disease
A blood platelet disease that has material basis in mutations in the MYH9 gene. It is characterized by thrombocytopenia, enlarged platelets, sensorineural hearing loss and presenile cataract.
Identifier: DOID:0060651
Synonyms: Alport syndrome with leukocyte inclusions and macrothrombocytopenia; Alport syndrome with macrothrombocytopenia; APSM; autosomal dominant MYH9 spectrum disorders; BDPLT6; bleeding disorder, platelet-type, 6
Parent terms: is a sensorineural hearing loss; is a thrombocytopenia; is a blood platelet disease
Child terms with annotated genes: autosomal dominant nonsyndromic deafness 17 (1)
